Organism: Caenorhabditis elegans
Source: WormBase phenotype annotations (part 1 of 2)

Genes whose perturbation gives this phenotype (1252):
- tomm-22: (RNAi) WBPaper00038075; (RNAi) WBPaper00045028
- Y57G11C.1147: (RNAi) WBPaper00049830
- ZK353.9: (RNAi) WBPaper00046421
- daf-36: (allele) WBPaper00031480
- egl-45 (Eukaryotic translation initiation factor 3 subunit A): (RNAi) WBPaper00028383; (RNAi) WBPaper00040559; (RNAi) WBPaper00041034
- txt-6: (RNAi) WBPaper00063999
- dcp-66: (RNAi) WBPaper00065308
- mrpl-47: (RNAi) WBPaper00024269; (RNAi) WBPaper00049830; (RNAi) WBPaper00029298
- unc-13: (RNAi) WBPaper00049830
- zip-2: (RNAi) WBPaper00049772
- hbl-1: (RNAi) WBPaper00048645
- clc-1: (RNAi) WBPaper00046421
- osm-11: (RNAi) WBPaper00028383; (RNAi) WBPaper00040984
- znf-622: (RNAi) WBPaper00026593; (RNAi) WBPaper00046421
- cth-2: (RNAi) WBPaper00026593
- oxy-5: (allele) WBPaper00067063
- prp-31: (RNAi) WBPaper00028383
- rnf-5: (RNAi) WBPaper00024208
- snap-1: (RNAi) WBPaper00043917
- R13H8.3: (allele) WBPaper00031230
- tsr-1 (Xpo1 domain-containing protein): (RNAi) WBPaper00040559
- K02F6.8: (RNAi) WBPaper00040863
- hda-1: (RNAi) WBPaper00004998
- pho-1: (RNAi) WBPaper00028383
- rplp-0: (RNAi) WBPaper00040559; (RNAi) WBPaper00040984
- F25G6.8: (RNAi) WBPaper00042355
- pod-2 (acetyl-CoA carboxylase;biotin carboxylase): (RNAi) WBPaper00037955
- ndua-5: (RNAi) WBPaper00049830
- cox-15: (RNAi) WBPaper00049830
- his-65: (RNAi) WBPaper00041034
- kars-1: (RNAi) WBPaper00028383; (RNAi) WBPaper00041129; (RNAi) WBPaper00040984; 1 more
- F10E9.5: (RNAi) WBPaper00040559
- hars-1: (RNAi) WBPaper00041129; (RNAi) WBPaper00041034
- rps-20: (RNAi) WBPaper00040984
- M01E5.4: (RNAi) WBPaper00036765
- rpc-1: (RNAi) WBPaper00049830
- pars-1: (RNAi) WBPaper00041034
- F53F4.25: (RNAi) WBPaper00049830
- mir-1832.1: (RNAi) WBPaper00028383
- gcst-1: (allele) WBPaper00042204; (RNAi) WBPaper00042204
- irg-7: (allele) WBPaper00005036
- T24H7.2: (RNAi) WBPaper00042355
- agr-1: (RNAi) WBPaper00063999
- eef-1A.1: (RNAi) WBPaper00039783
- let-611: (RNAi) WBPaper00040559
- hinf-1: (RNAi) WBPaper00046421
- sek-3: (RNAi) WBPaper00026593
- T03F7.8: (RNAi) WBPaper00046421
- nap-1: (RNAi) WBPaper00026593
- zmp-2: (RNAi) WBPaper00046421; (RNAi) WBPaper00040984
- mrpl-15: (RNAi) WBPaper00024269
- dap-3: (RNAi) WBPaper00045028
- sfxn-2: (RNAi) WBPaper00046421
- cchl-1: (RNAi) WBPaper00045028
- dab-1: (RNAi) WBPaper00006219; (RNAi) WBPaper00028383
- fat-2: (RNAi) WBPaper00031804
- dlst-1: (RNAi) WBPaper00040984; (RNAi) WBPaper00041034; (RNAi) WBPaper00045028
- aip-1 (AN1-type domain-containing protein): (RNAi) WBPaper00031873; (RNAi) WBPaper00028487
- rrp-8: (RNAi) WBPaper00040559; (RNAi) WBPaper00065308
- F17C11.15: (RNAi) WBPaper00039783; (RNAi) WBPaper00041034
- taf-9: (RNAi) WBPaper00049830
- atfs-1: (allele) WBPaper00042171; (allele) WBPaper00046863; (RNAi) WBPaper00050412; 1 more
- eak-6: (allele) WBPaper00031480
- rei-1: (RNAi) WBPaper00049830
- clec-178: (RNAi) WBPaper00048645
- rars-1 (putative arginine--tRNA ligase, cytoplasmic): (RNAi) WBPaper00028383; (RNAi) WBPaper00041129; (RNAi) WBPaper00041034
- F53B3.5 (Conserved plasma membrane protein): (RNAi) WBPaper00046421
- F54D5.7: (RNAi) WBPaper00042204
- his-57: (RNAi) WBPaper00041034
- gln-5: (RNAi) WBPaper00046421
- lin-61: (RNAi) WBPaper00024269
- C08F8.2: (RNAi) WBPaper00046421; (RNAi) WBPaper00045028
- fib-1: (RNAi) WBPaper00065308
- F58F12.1: (RNAi) WBPaper00045028
- ints-1: (RNAi) WBPaper00026593
- pas-1: (allele) WBPaper00056554; (RNAi) WBPaper00048512
- tbp-1: (RNAi) WBPaper00049830
- bgnt-1.8: (RNAi) WBPaper00063999
- ndub-6 (NADH dehydrogenase): (RNAi) WBPaper00045028
- cbp-1: (RNAi) WBPaper00065308
- Y75B8A.7: (RNAi) WBPaper00040559
- C16A3.6: (RNAi) WBPaper00049830
- dsh-2: (RNAi) WBPaper00036044
- gopc-1: (RNAi) WBPaper00028383
- R186.8: (RNAi) WBPaper00042355
- ima-3: (RNAi) WBPaper00026593; (RNAi) WBPaper00040559; (RNAi) WBPaper00049830
- mir-353: (RNAi) WBPaper00024269
- smg-4: (allele) WBPaper00041065; (RNAi) WBPaper00040559
- frpr-10: (RNAi) WBPaper00046421
- his-48: (RNAi) WBPaper00041034
- clec-106: (RNAi) WBPaper00046421
- C16C10.9: (RNAi) WBPaper00046421
- eif-3.E: (RNAi) WBPaper00028383
- pbs-4: (allele) WBPaper00056554; (RNAi) WBPaper00039783; (RNAi) WBPaper00042355
- nhr-68: (allele) WBPaper00048645; (RNAi) WBPaper00048645
- ceh-39: (allele) WBPaper00030931
- vab-3: (RNAi) WBPaper00030828; (RNAi) WBPaper00064401
- his-5: (RNAi) WBPaper00041034; (RNAi) WBPaper00045028
- nlp-21 (Neuropeptide-Like Protein): (RNAi) WBPaper00046421
- kola-3: (RNAi) WBPaper00046421
- taf-11.2: (RNAi) WBPaper00065308
- npp-9: (RNAi) WBPaper00026593
- B0228.7: (RNAi) WBPaper00046421
- pbs-6: (RNAi) WBPaper00036083; (RNAi) WBPaper00042355
- rab-5: (RNAi) WBPaper00028383; (RNAi) WBPaper00049830
- Y38E10A.24: (RNAi) WBPaper00045028
- utp-14: (RNAi) WBPaper00040559
- gars-1: (RNAi) WBPaper00028383; (RNAi) WBPaper00041129; (RNAi) WBPaper00041034
- T03G6.1: (RNAi) WBPaper00046421
- prp-17: (RNAi) WBPaper00026593
- pas-6: (RNAi) WBPaper00028383; (RNAi) WBPaper00036083; (RNAi) WBPaper00042355
- gas-1: (RNAi) WBPaper00045028; (RNAi) WBPaper00049830; (RNAi) WBPaper00048512
- mrpl-38: (RNAi) WBPaper00045028
- C01B10.11: (RNAi) WBPaper00049531
- swip-10: (allele) WBPaper00053894
- gdh-1: (RNAi) WBPaper00040984
- mrpl-37: (RNAi) WBPaper00045028
- ceh-24: (RNAi) WBPaper00048645
- eak-4: (allele) WBPaper00031480
- pdhb-1: (RNAi) WBPaper00045028
- mfap-1: (RNAi) WBPaper00026593
- nurf-1: (RNAi) WBPaper00065308
- rpt-3: (RNAi) WBPaper00040984; (RNAi) WBPaper00042355
- sdhb-1: (RNAi) WBPaper00028383; (RNAi) WBPaper00042217; (RNAi) WBPaper00042204; 2 more
- flr-4: (allele) WBPaper00055060; (RNAi) WBPaper00055060
- mafr-1: (RNAi) WBPaper00046188
- mmcm-1: (allele) WBPaper00042204; (RNAi) WBPaper00042204
- R10D12.8: (RNAi) WBPaper00046421
- F13G3.7: (RNAi) WBPaper00049830; (RNAi) WBPaper00029298
- nduv-2 (putative NADH dehydrogenase): (RNAi) WBPaper00049830
- csn-2: (RNAi) WBPaper00036765
- cul-4 (Cullin-4): (RNAi) WBPaper00032980
- ppk-1: (RNAi) WBPaper00046421
- glp-4: (RNAi) WBPaper00040559; (RNAi) WBPaper00040984; (RNAi) WBPaper00041034
- uri-1: (RNAi) WBPaper00026593
- C46H11.3: (RNAi) WBPaper00046421
- W10D5.5 (ncRNA): (RNAi) WBPaper00048645
- gpa-4: (RNAi) WBPaper00046421
- oga-1: (RNAi) WBPaper00037690
- C25A1.16 (uncharacterized protein): (RNAi) WBPaper00040559
- myrf-1: (RNAi) WBPaper00040984
- pas-4: (RNAi) WBPaper00028383; (RNAi) WBPaper00043917; (RNAi) WBPaper00042355
- eif-1.A: (RNAi) WBPaper00036765; (RNAi) WBPaper00040559
- fbn-1: (RNAi) WBPaper00040984
- nhr-231: (RNAi) WBPaper00048645
- dpy-23: (RNAi) WBPaper00028383
- rnp-2: (RNAi) WBPaper00026593
- trd-1: (RNAi) WBPaper00040559
- C48B6.2: (RNAi) WBPaper00036765; (RNAi) WBPaper00040559
- mce-1: (allele) WBPaper00042204
- gei-13 (Gex-3-interacting protein 13): (RNAi) WBPaper00048645
- rplp-2.1 (Large ribosomal subunit protein P2): (RNAi) WBPaper00040559; (RNAi) WBPaper00041034
- mut-7: (RNAi) WBPaper00026593
- pqn-80: (RNAi) WBPaper00028383
- eif-1: (RNAi) WBPaper00036765; (RNAi) WBPaper00040559; (RNAi) WBPaper00041034
- pek-1: (RNAi) WBPaper00041212
- mrpl-54: (RNAi) WBPaper00024269; (RNAi) WBPaper00046421
- osr-1: (RNAi) WBPaper00028383
- pas-5: (RNAi) WBPaper00039783; (RNAi) WBPaper00036083; (RNAi) WBPaper00042355; 1 more
- C35D10.8: (RNAi) WBPaper00046421
- F32E10.5: (RNAi) WBPaper00065308
- Y116A8C.33: (RNAi) WBPaper00036765
- lpd-9: (RNAi) WBPaper00045028
- ufd-1: (RNAi) WBPaper00030999; (RNAi) WBPaper00041269
- B0280.9: (RNAi) WBPaper00040559
- C50D2.1: (RNAi) WBPaper00028383
- ddx-15: (RNAi) WBPaper00026593
- rpt-6: (allele) WBPaper00056554; (RNAi) WBPaper00042355
- gei-4: (RNAi) WBPaper00028383
- F52C6.3: (RNAi) WBPaper00042355
- disl-2: (RNAi) WBPaper00041065
- jmjd-5: (RNAi) WBPaper00065308
- F25G6.9: (RNAi) WBPaper00042355
- nhr-7: (RNAi) WBPaper00040863
- cyn-12: (RNAi) WBPaper00040559
- cct-2: (RNAi) WBPaper00028383; (RNAi) WBPaper00036765; (RNAi) WBPaper00042355
- vps-13D (Ricin B-type lectin domain-containing protein): (allele) WBPaper00063999
- ctps-1: (RNAi) WBPaper00040559
- abu-14: (RNAi) WBPaper00028383
- ulp-2: (RNAi) WBPaper00036083; (RNAi) WBPaper00042355
- eif-2Bbeta (Translation initiation factor eIF2B subunit beta): (RNAi) WBPaper00040984; (RNAi) WBPaper00041034
- phb-2: (RNAi) WBPaper00027723; (RNAi) WBPaper00040582; (RNAi) WBPaper00042576; 3 more
- stc-1: (RNAi) WBPaper00025202
- lim-4 (LIM/homeobox protein lim-4): (RNAi) WBPaper00040280
- K07A12.5: (RNAi) WBPaper00024269; (RNAi) WBPaper00049830
- phb-1: (RNAi) WBPaper00045812
- hlh-29: (RNAi) WBPaper00042178
- ceh-6: (RNAi) WBPaper00040280
- K06H7.7: (RNAi) WBPaper00046421
- ndab-2: (RNAi) WBPaper00049830
- his-38: (RNAi) WBPaper00041034
- ndua-13: (RNAi) WBPaper00049830
- D1007.20: (RNAi) WBPaper00024269
- ztf-17: (RNAi) WBPaper00048645
- ceh-60: (RNAi) WBPaper00040863
- sur-2: (allele) WBPaper00049050
- rab-10 (Ras-related protein Rab-10): (RNAi) WBPaper00049830
- mrpl-1: (RNAi) WBPaper00042060; (RNAi) WBPaper00045028
- sec-11: (RNAi) WBPaper00046421; (RNAi) WBPaper00040984
- F21C10.10: (RNAi) WBPaper00046421
- pccb-1: (allele) WBPaper00042204; (RNAi) WBPaper00042204
- ttc-36: (RNAi) WBPaper00046421
- crn-1: (RNAi) WBPaper00036765
- ifg-1: (RNAi) WBPaper00036765; (RNAi) WBPaper00039783
- rpm-1 (E3 ubiquitin-protein ligase rpm-1): (allele) WBPaper00067536; (RNAi) WBPaper00036083
- kgb-2: (RNAi) WBPaper00049830
- ccr-4: (RNAi) WBPaper00028383; (RNAi) WBPaper00065308
- hsp-4: (RNAi) WBPaper00025202; (RNAi) WBPaper00046421
- npp-14: (RNAi) WBPaper00046421
- emc-2: (RNAi) WBPaper00042060
- Y45G5AM.9: (allele) WBPaper00048645
- smg-5: (RNAi) WBPaper00040559
- K12H4.5: (RNAi) WBPaper00026593
- F27C1.3: (RNAi) WBPaper00040559
- dhgd-1 (D-2-hydroxyglutarate dehydrogenase, mitochondrial): (RNAi) WBPaper00046421
- M57.2: (RNAi) WBPaper00035302; (RNAi) WBPaper00046421
- sams-3: (RNAi) WBPaper00042204
- uba-5: (RNAi) WBPaper00045692
- let-630: (RNAi) WBPaper00026593; (RNAi) WBPaper00045028
- rrsr-1: (RNAi) WBPaper00040559
- lin-23: (RNAi) WBPaper00041144
- T02H6.11: (RNAi) WBPaper00045028; (RNAi) WBPaper00049830
- T08E11.1: (RNAi) WBPaper00046421
- F28D9.4: (RNAi) WBPaper00045028
- C35B1.8: (RNAi) WBPaper00040863
- R07E5.19: (RNAi) WBPaper00036765
- copb-2: (RNAi) WBPaper00028383; (RNAi) WBPaper00042355
- H12C20.7: (allele) WBPaper00048645; (RNAi) WBPaper00048645
- elb-1: (RNAi) WBPaper00046421
- ins-7: (RNAi) WBPaper00031230
- T24B8.7: (RNAi) WBPaper00026593
- dsl-5 (Delta-like protein): (RNAi) WBPaper00034675
- sago-1: (RNAi) WBPaper00026593
- R53.4: (RNAi) WBPaper00045028; (RNAi) WBPaper00049830; (RNAi) WBPaper00029298
- ugt-44: (RNAi) WBPaper00046421
- fubl-1: (RNAi) WBPaper00026593
- oxa-1: (RNAi) WBPaper00024269
- rpl-18 (Large ribosomal subunit protein eL18): (RNAi) WBPaper00040559
- stn-1: (RNAi) WBPaper00036765
- Y41C4A.9 (Digestive organ expansion factor homolog): (RNAi) WBPaper00036765
- T14B4.19 (Tantalus domain-containing protein): (allele) WBPaper00053771; (RNAi) WBPaper00028383; (RNAi) WBPaper00053771
- act-1: (RNAi) WBPaper00040984
- T08B1.1: (RNAi) WBPaper00040984
- ucr-2.1: (RNAi) WBPaper00049830
- rsp-7 (putative splicing factor, arginine/serine-rich 7): (RNAi) WBPaper00026593
- Y82E9BR.3 (ATP synthase c subunit): (RNAi) WBPaper00045028
- ZK355.3: (RNAi) WBPaper00046421
- eif-3.G: (RNAi) WBPaper00028383
- egl-20: (RNAi) WBPaper00036044; (RNAi) WBPaper00043969
- rpy-1: (RNAi) WBPaper00065308
- rpl-17: (RNAi) WBPaper00040559
- trr-1: (RNAi) WBPaper00065308
- mrpl-32: (RNAi) WBPaper00045028
- ntl-2.1: (RNAi) WBPaper00065308
- D1054.17 (ncRNA): (RNAi) WBPaper00036765
- cct-8: (RNAi) WBPaper00028383; (RNAi) WBPaper00042355
- B0250.19: (RNAi) WBPaper00040559
- nhx-2: (RNAi) WBPaper00040984; (RNAi) WBPaper00056338
- sumv-1: (allele) WBPaper00045315; (RNAi) WBPaper00065308
- icd-1: (RNAi) WBPaper00041512
- ZK813.1: (RNAi) WBPaper00046421
- alh-1: (RNAi) WBPaper00036765
- hlh-11: (allele) WBPaper00042204; (RNAi) WBPaper00042204
- erp-44.2: (RNAi) WBPaper00049531
- ctl-2: (allele) WBPaper00041478
- nuo-2: (RNAi) WBPaper00024269; (RNAi) WBPaper00049830; (RNAi) WBPaper00029298
- lgg-1 (Protein lgg-1): (RNAi) WBPaper00032509
- lmd-3 (LysM domain-containing protein;Oxidation resistance protein 1): (RNAi) WBPaper00046421; (RNAi) WBPaper00049830
- act-2: (RNAi) WBPaper00040984
- his-71: (RNAi) WBPaper00041034
- snr-2: (RNAi) WBPaper00028383
- ctr-9: (RNAi) WBPaper00065308
- fath-1: (RNAi) WBPaper00040559
- hach-1: (RNAi) WBPaper00036765; (RNAi) WBPaper00042204
- let-363: (RNAi) WBPaper00036347; (RNAi) WBPaper00046884
- mep-1: (RNAi) WBPaper00040863
- cpsf-2: (RNAi) WBPaper00026593; (RNAi) WBPaper00049830
- idha-1: (RNAi) WBPaper00026593; (RNAi) WBPaper00024269
- asb-2: (RNAi) WBPaper00041034; (RNAi) WBPaper00049830
- uba-2: (RNAi) WBPaper00035100
- slc-25A18.1 (Mitochondrial glutamate carrier 1): (RNAi) WBPaper00046421
- uncp-18: (RNAi) WBPaper00063999
- eat-6: (RNAi) WBPaper00040559; (RNAi) WBPaper00040984
- vps-33.1: (RNAi) WBPaper00041129
- ndub-8: (RNAi) WBPaper00045028
- fipr-1: (RNAi) WBPaper00046421
- teg-4: (RNAi) WBPaper00028383; (RNAi) WBPaper00041129
- epc-1: (RNAi) WBPaper00065308
- ntl-3 (NOT2/NOT3/NOT5 C-terminal domain-containing protein;Not3 domain-containing protein): (RNAi) WBPaper00065308
- pop-1: (allele) WBPaper00026704; (RNAi) WBPaper00026593; (RNAi) WBPaper00035290; 1 more
- F29B9.11: (RNAi) WBPaper00045028
- hsp-1: (RNAi) WBPaper00028383; (RNAi) WBPaper00036083; (RNAi) WBPaper00042355
- F45G2.8: (RNAi) WBPaper00045028
- cin-4: (RNAi) WBPaper00026593
- mex-3: (RNAi) WBPaper00032220; (RNAi) WBPaper00025033
- suca-1: (RNAi) WBPaper00042204
- aco-2: (RNAi) WBPaper00026593
- emb-4: (allele) WBPaper00052885
- npr-28 (G-protein coupled receptors family 1 profile domain-containing protein): (RNAi) WBPaper00053333
- let-716: (RNAi) WBPaper00040559
- his-3: (RNAi) WBPaper00041034; (RNAi) WBPaper00053402
- F56F4.t1 (tRNA-Tyr): (RNAi) WBPaper00040559
- git-1: (RNAi) WBPaper00046421
- hlh-26: (RNAi) WBPaper00048645
- clec-38: (allele) WBPaper00035146
- snr-1: (RNAi) WBPaper00028383
- ife-2: (allele) WBPaper00043917; (RNAi) WBPaper00036765
- fat-7: (RNAi) WBPaper00040559
- vps-36: (RNAi) WBPaper00040559
- rpl-36: (RNAi) WBPaper00043917
- unc-62: (RNAi) WBPaper00028383; (RNAi) WBPaper00039832; (RNAi) WBPaper00040863; 3 more
- blmp-1: (RNAi) WBPaper00056441
- gcsh-2: (RNAi) WBPaper00024269; (RNAi) WBPaper00042204
- coq-1: (RNAi) WBPaper00046421
- F57B10.8: (RNAi) WBPaper00040559; (RNAi) WBPaper00046421
- Y87G2A.13: (RNAi) WBPaper00046421
- cpn-3 (Calponin-homology (CH) domain-containing protein): (RNAi) WBPaper00046421
- T09A5.5: (RNAi) WBPaper00063999
- F26A3.4 (Protein-tyrosine-phosphatase): (RNAi) WBPaper00046421
- ZK1127.5: (RNAi) WBPaper00026593
- swd-2.2: (RNAi) WBPaper00065308
- sec-12 (WD_REPEATS_REGION domain-containing protein): (RNAi) WBPaper00040984
- C30H6.9 (Altered inheritance of mitochondria protein 36, mitochondrial): (allele) WBPaper00043917
- his-20: (RNAi) WBPaper00041034
- ctl-1: (allele) WBPaper00041478
- rnr-1: (RNAi) WBPaper00041034
- sri-14: (RNAi) WBPaper00046421
- cyp-13A8: (RNAi) WBPaper00046421
- B0250.7: (RNAi) WBPaper00040559
- ndub-11: (RNAi) WBPaper00045028
- lin-44 (Abnormal cell lineage protein 44): (RNAi) WBPaper00043969
- mom-2: (RNAi) WBPaper00043969
- cct-1: (RNAi) WBPaper00041129; (RNAi) WBPaper00043917; (RNAi) WBPaper00042355
- mthf-1: (RNAi) WBPaper00028383; (RNAi) WBPaper00042204
- set-25: (allele) WBPaper00061351
- cdc-5L: (RNAi) WBPaper00048645
- eif-3.I: (RNAi) WBPaper00041034
- nhr-141: (RNAi) WBPaper00040863
- sym-2: (RNAi) WBPaper00046421
- mrps-35: (RNAi) WBPaper00045028
- rpac-19: (RNAi) WBPaper00040559
- shc-1: (RNAi) WBPaper00046421
- uaf-2: (RNAi) WBPaper00003474; (RNAi) WBPaper00048645
- fbxa-52 (DUF38 domain-containing protein): (RNAi) WBPaper00046421
- R04F11.2: (RNAi) WBPaper00045028
- H27M09.5: (RNAi) WBPaper00046421
- mrpl-20 (Mitochondrial Ribosomal Protein, Large): (RNAi) WBPaper00045028
- rpb-2: (RNAi) WBPaper00049830
- mog-7: (RNAi) WBPaper00026593; (RNAi) WBPaper00048645
- akt-1: (allele) WBPaper00031480; (RNAi) WBPaper00031617
- cyc-2.1: (RNAi) WBPaper00045028; (RNAi) WBPaper00049830
- rgs-2: (RNAi) WBPaper00054178
- spd-5: (RNAi) WBPaper00026593
- F22B3.8: (RNAi) WBPaper00046421
- mrpl-30: (RNAi) WBPaper00045028
- vha-6: (RNAi) WBPaper00040984
- flh-2: (RNAi) WBPaper00032187
- srpa-68: (RNAi) WBPaper00028383; (RNAi) WBPaper00042355
- inpp-1: (RNAi) WBPaper00046421; (RNAi) WBPaper00040984; (RNAi) WBPaper00045829
- T07A9.14: (RNAi) WBPaper00040559
- tufm-2: (RNAi) WBPaper00024269
- col-101: (RNAi) WBPaper00040984
- png-1: (allele) WBPaper00057217
- ubql-1: (RNAi) WBPaper00035294
- mrps-27: (RNAi) WBPaper00024269
- C16D2.1: (RNAi) WBPaper00049830
- gst-24: (RNAi) WBPaper00046421
- rml-4: (RNAi) WBPaper00028383
- mrpl-44: (RNAi) WBPaper00045028
- asd-2: (RNAi) WBPaper00028383
- nhr-25: (RNAi) WBPaper00040984; (RNAi) WBPaper00048645
- pqn-21: (RNAi) WBPaper00040863
- age-1: (RNAi) WBPaper00032062; (RNAi) WBPaper00037690
- let-92: (RNAi) WBPaper00028383
- smn-1: (RNAi) WBPaper00040559
- itr-1: (RNAi) WBPaper00028383; (RNAi) WBPaper00040984
- drp-1: (RNAi) WBPaper00045028
- elt-6: (RNAi) WBPaper00032062
- ints-4 (Integrator complex subunit 4/Protein SIEL C-terminal Ig-like domain-containing protein): (RNAi) WBPaper00026593; (RNAi) WBPaper00042355
- F35E2.8: (RNAi) WBPaper00046421
- ntfc-1: (RNAi) WBPaper00036765; (RNAi) WBPaper00041034
- nduf-6: (RNAi) WBPaper00024269; (RNAi) WBPaper00045028; (RNAi) WBPaper00049830
- abtm-1: (RNAi) WBPaper00038292
- unc-30 (Homeobox domain-containing protein;Homeobox protein unc-30): (RNAi) WBPaper00046421
- adss-1: (RNAi) WBPaper00040984
- Y49F6B.2: (RNAi) WBPaper00040559
- kin-10: (RNAi) WBPaper00026593
- gsto-1: (RNAi) WBPaper00046421
- mir-1833: (RNAi) WBPaper00041034
- xpa-1: (RNAi) WBPaper00036135
- rpn-1: (allele) WBPaper00056554; (RNAi) WBPaper00028383; (RNAi) WBPaper00040984; 1 more
- F32H2.6 (Beta-ketoacyl synthase-like N-terminal domain-containing protein): (RNAi) WBPaper00037955
- unc-54: (allele) WBPaper00056554
- rpl-23: (RNAi) WBPaper00040559
- fum-1: (RNAi) WBPaper00042204
- rpl-23A.2: (RNAi) WBPaper00026593
- egl-13 (HMG box domain-containing protein;Transcription factor egl-13): (allele) WBPaper00006298
- pmp-3: (RNAi) WBPaper00046421
- F27D4.4: (RNAi) WBPaper00048645
- gst-23: (RNAi) WBPaper00063999
- F23F1.4: (RNAi) WBPaper00028383
- enpl-1 (Endoplasmin homolog): (RNAi) WBPaper00025202
- mrpl-4: (RNAi) WBPaper00046421; (RNAi) WBPaper00045028
- mccc-2: (RNAi) WBPaper00045028
- dct-18: (RNAi) WBPaper00025202
- cox-6C: (RNAi) WBPaper00045028; (RNAi) WBPaper00049830
- ZK1128.3: (RNAi) WBPaper00028383
- etfa-1: (RNAi) WBPaper00024269; (RNAi) WBPaper00042204
- hsp-3 (Heat shock 70 kDa protein C): (allele) WBPaper00025202; (RNAi) WBPaper00025202; (RNAi) WBPaper00036083; 1 more
- tin-44: (RNAi) WBPaper00024269; (RNAi) WBPaper00045028; (RNAi) WBPaper00042355
- F23H12.5: (RNAi) WBPaper00046421
- acdh-1: (allele) WBPaper00042204; (RNAi) WBPaper00042204
- bbln-1: (RNAi) WBPaper00041034
- Y54F10BM.13: (RNAi) WBPaper00049830
- tba-4: (RNAi) WBPaper00041129
- F31A3.5 (Serine/arginine repetitive matrix protein 1): (RNAi) WBPaper00046421
- prx-3: (RNAi) WBPaper00063999
- ccf-1: (RNAi) WBPaper00065308
- dbt-1: (allele) WBPaper00042204; (RNAi) WBPaper00042204
- prel-3: (RNAi) WBPaper00045028
- rbm-34: (RNAi) WBPaper00040863; (RNAi) WBPaper00040559
- crml-1: (allele) WBPaper00032941
- ucr-1: (RNAi) WBPaper00045028
- letm-1: (RNAi) WBPaper00045028
- arf-5: (RNAi) WBPaper00049830
- rpl-7A (Large ribosomal subunit protein eL8): (RNAi) WBPaper00040559
- tufm-1: (RNAi) WBPaper00045028
- aex-5: (RNAi) WBPaper00056338
- riok-1: (RNAi) WBPaper00036765
- acr-16: (RNAi) WBPaper00042355
- jun-1: (RNAi) WBPaper00049830
- T23B5.3: (RNAi) WBPaper00046421
- F07B7.2: (RNAi) WBPaper00046421
- cav-1 (Caveolin;Caveolin-1): (RNAi) WBPaper00046421
- pqn-75: (RNAi) WBPaper00040863
- his-58: (RNAi) WBPaper00041034
- hgrs-1 (Hepatocyte growth factor-regulated tyrosine kinase substrate): (RNAi) WBPaper00028383
- pdha-1: (RNAi) WBPaper00040984; (RNAi) WBPaper00042204
- dnj-7: (RNAi) WBPaper00025202; (RNAi) WBPaper00032192
- klp-18: (RNAi) WBPaper00046421
- vpr-1 (Major sperm protein): (RNAi) WBPaper00063999
- pbs-2: (allele) WBPaper00056554; (RNAi) WBPaper00040559; (RNAi) WBPaper00042355; 1 more
- rsks-1: (RNAi) WBPaper00036765
- tbx-8: (allele) WBPaper00040526
- let-721: (RNAi) WBPaper00042204
- gcn-2: (RNAi) WBPaper00041212
- T06C12.9: (RNAi) WBPaper00046421
- his-4: (RNAi) WBPaper00041034
- F56G4.10: (allele) WBPaper00057217
- C23G10.2 (RutC family protein C23G10.2): (RNAi) WBPaper00040559
- spt-5: (RNAi) WBPaper00028383; (RNAi) WBPaper00041034; (RNAi) WBPaper00065308
- sptl-1: (RNAi) WBPaper00049830
- prp-9: (RNAi) WBPaper00028383; (RNAi) WBPaper00041129
- pms-2: (RNAi) WBPaper00048645
- cfim-1: (RNAi) WBPaper00026593
- asb-1: (RNAi) WBPaper00049830
- prp-21: (RNAi) WBPaper00028383; (RNAi) WBPaper00026593; (RNAi) WBPaper00040984
- axl-1: (RNAi) WBPaper00036044
- F30A10.9: (RNAi) WBPaper00036765
- fbf-1 (Fem-3 mRNA-binding factor 1): (RNAi) WBPaper00032220
- T26E3.7: (RNAi) WBPaper00045028
- H06I04.3: (RNAi) WBPaper00040559
- taf-10: (RNAi) WBPaper00049830
- gldi-8: (RNAi) WBPaper00048645
- pbs-5: (allele) WBPaper00056554; (RNAi) WBPaper00042355
- tbx-36: (RNAi) WBPaper00040863
- his-28: (RNAi) WBPaper00041034
- vhp-1: (RNAi) WBPaper00036008; (RNAi) WBPaper00041045; (RNAi) WBPaper00049830
- fbxa-24: (RNAi) WBPaper00046421
- bed-1: (RNAi) WBPaper00028383
- sptf-3: (RNAi) WBPaper00048645
- F26E4.4: (RNAi) WBPaper00026593; (RNAi) WBPaper00040559
- emb-5: (RNAi) WBPaper00065308
- vars-1: (RNAi) WBPaper00041034
- C07H6.10: (RNAi) WBPaper00032974
- T23B12.13: (RNAi) WBPaper00045028
- hgo-1: (RNAi) WBPaper00064111
- pag-1: (allele) WB:WBVar00088518
- srxa-6: (RNAi) WBPaper00033449
- bar-1: (RNAi) WBPaper00036044
- tcer-1: (RNAi) WBPaper00026593
- ubq-2: (RNAi) WBPaper00045401
- sbp-1: (RNAi) WBPaper00035503; (RNAi) WBPaper00040984; (RNAi) WBPaper00041034; 1 more
- smut-1: (RNAi) WBPaper00026593
- eakr-3: (RNAi) WBPaper00046421
- atp-5: (RNAi) WBPaper00049830
- dnj-21: (RNAi) WBPaper00024269; (RNAi) WBPaper00045028
- dpy-10: (RNAi) WBPaper00028383; (RNAi) WBPaper00053771
- tif-1A: (RNAi) WBPaper00036765
- T02D1.7: (RNAi) WBPaper00046421
- T27E9.2: (RNAi) WBPaper00049830
- marc-2: (RNAi) WBPaper00026593
- asg-2: (RNAi) WBPaper00041034; (RNAi) WBPaper00045028; (RNAi) WBPaper00049830
- acs-1: (RNAi) WBPaper00040984
- rpn-12 (26S proteasome non-ATPase regulatory subunit 8): (RNAi) WBPaper00028383
- srv-7 (Serpentine Receptor, class V): (RNAi) WBPaper00046421
- hcp-3: (RNAi) WBPaper00065308
- exos-3: (RNAi) WBPaper00040559; (RNAi) WBPaper00041065
- K04H4.5: (RNAi) WBPaper00046421
- hpo-18: (RNAi) WBPaper00045028; (RNAi) WBPaper00049830
- ehn-3: (RNAi) WBPaper00040863
- gsa-1: (RNAi) WBPaper00028383
- tir-1: (RNAi) WBPaper00031023
- eef-1B.1: (RNAi) WBPaper00036765; (RNAi) WBPaper00039783
- cmk-1: (allele) WBPaper00049891
- ndus-8: (RNAi) WBPaper00045028; (RNAi) WBPaper00049830
- aha-1: (RNAi) WBPaper00040863
- rpt-1: (RNAi) WBPaper00042355; (RNAi) WBPaper00048512
- cct-5: (RNAi) WBPaper00043917; (RNAi) WBPaper00042355
- uaf-1: (RNAi) WBPaper00003474
- inf-1: (RNAi) WBPaper00028383; (RNAi) WBPaper00040984; (RNAi) WBPaper00041034
- sec-23 (Protein transport protein SEC23): (RNAi) WBPaper00043917
- T01B7.13: (RNAi) WBPaper00042355
- mdt-26: (RNAi) WBPaper00049830
- C56G3.2: (RNAi) WBPaper00046421
- cutl-18: (RNAi) WBPaper00046421
- spp-17: (RNAi) WBPaper00046421
- F31D4.2: (RNAi) WBPaper00040559
- W10C8.17: (RNAi) WBPaper00036044
- nuo-4: (RNAi) WBPaper00045028; (RNAi) WBPaper00049830
- cox-5B (COX5B-domain-containing protein): (RNAi) WBPaper00024269; (RNAi) WBPaper00037991; (RNAi) WBPaper00042524; 11 more
- cec-3: (RNAi) WBPaper00065308
- atp-3: (RNAi) WBPaper00045028; (RNAi) WBPaper00049830; (RNAi) WBPaper00029298
- dhcr-7: (RNAi) WBPaper00040559
- hil-7: (RNAi) WBPaper00028383; (RNAi) WBPaper00049531
- cdk-9: (RNAi) WBPaper00041034
- egl-9: (allele) WBPaper00040863; (RNAi) WBPaper00040863; (RNAi) WBPaper00066133
- cka-2: (RNAi) WBPaper00046421
- cutl-20: (RNAi) WBPaper00046421
- cuti-1: (RNAi) WBPaper00028383
- bed-3: (RNAi) WBPaper00048645
- atf-6 (Transcription factor atf-6 homolog): (RNAi) WBPaper00041851; (RNAi) WBPaper00048645
- ddb-1: (RNAi) WBPaper00032980
- clu-1: (RNAi) WBPaper00042204
- rab-7: (RNAi) WBPaper00036347
- Y116A8C.50 (ncRNA): (RNAi) WBPaper00048645
- pdi-3: (RNAi) WBPaper00030877; (RNAi) WBPaper00024269
- nhr-114: (allele) WBPaper00048645; (RNAi) WBPaper00048645
- F42C5.9: (RNAi) WBPaper00040559
- C43H6.6 (C-type LECtin): (RNAi) WBPaper00046421
- R07E4.3: (RNAi) WBPaper00045028
- cdk-12: (RNAi) WBPaper00028383
- wdr-23: (allele) WBPaper00032980; (RNAi) WBPaper00032980; (RNAi) WBPaper00036765; 3 more
- pdi-2: (RNAi) WBPaper00030877; (RNAi) WBPaper00044826
- taf-4: (RNAi) WBPaper00049830
- nol-16: (RNAi) WBPaper00040559
- his-54 (Histone H2B 2): (RNAi) WBPaper00041034
- qars-1: (RNAi) WBPaper00041034
- mev-1: (RNAi) WBPaper00042204; (RNAi) WBPaper00049830
- npp-4: (RNAi) WBPaper00040559
- R102.1: (RNAi) WBPaper00046421
- hif-1: (allele) WBPaper00040863; (RNAi) WBPaper00040863; (RNAi) WBPaper00040550; 1 more
- rba-1: (RNAi) WBPaper00026593; (RNAi) WBPaper00065308
- rps-10: (RNAi) WBPaper00024269
- rps-12: (RNAi) WBPaper00040559
- sup-37: (RNAi) WBPaper00048645
- chtb-1: (RNAi) WBPaper00046421
- rpc-2: (RNAi) WBPaper00040559; (RNAi) WBPaper00049830
- sdhd-1: (RNAi) WBPaper00049830
- pst-1: (RNAi) WBPaper00046421
- fkh-9: (RNAi) WBPaper00040863; (RNAi) WBPaper00048645
- akt-2: (RNAi) WBPaper00031617
- pas-7: (RNAi) WBPaper00043917
- let-355: (RNAi) WBPaper00046421
- dpy-3: (allele) WBPaper00053771; (RNAi) WBPaper00053771
- rpl-5: (RNAi) WBPaper00040559
- ncbp-1: (RNAi) WBPaper00028383; (RNAi) WBPaper00040559
- Y95D11A.3 (BZIP domain-containing protein): (RNAi) WBPaper00063999
- mys-1: (RNAi) WBPaper00065308
- T25G12.3: (RNAi) WBPaper00046421
- BE10.1 (RING-type domain-containing protein): (RNAi) WBPaper00046421
- dlc-1 (Dynein light chain 1, cytoplasmic): (RNAi) WBPaper00038332; (RNAi) WBPaper00044144
- mdt-30 (Glutamine/asparagine-rich protein mdt-30): (RNAi) WBPaper00065308
- pcca-1: (allele) WBPaper00042204
- lrp-2: (allele) WBPaper00065287
- rpn-5: (allele) WBPaper00056554
- let-7 (ncRNA): (allele) WBPaper00042320
- ZK1127.4: (RNAi) WBPaper00026593; (RNAi) WBPaper00040559
- hprt-1: (RNAi) WBPaper00028383
- ain-1: (RNAi) WBPaper00031252; (RNAi) WBPaper00032974
- Y87G2A.1: (RNAi) WBPaper00036765
- hrpu-2: (RNAi) WBPaper00026593
- sams-1: (allele) WBPaper00042204; (RNAi) WBPaper00040984; (RNAi) WBPaper00041034; 2 more
- alh-6: (RNAi) WBPaper00042060
- Y77E11A.7: (RNAi) WBPaper00040559
- daf-16: (allele) WBPaper00031230; (RNAi) WBPaper00024450; (RNAi) WBPaper00038308; 2 more
- rps-2: (RNAi) WBPaper00040559
- F56B3.2: (RNAi) WBPaper00049531
- dld-1: (RNAi) WBPaper00040984
- nola-3: (RNAi) WBPaper00040559
- dut-1: (RNAi) WBPaper00038332
- F57B9.3: (RNAi) WBPaper00028383; (RNAi) WBPaper00040984; (RNAi) WBPaper00041034
- nuo-3: (RNAi) WBPaper00049830
- leo-1: (RNAi) WBPaper00028383
- vha-3: (RNAi) WBPaper00040984
- ncl-1: (RNAi) WBPaper00026593
- tpst-2: (RNAi) WBPaper00046421
- nduf-5: (RNAi) WBPaper00045028
- nhr-4: (RNAi) WBPaper00046421
- mut-16 (MUTator): (RNAi) WBPaper00026593
- vps-18: (RNAi) WBPaper00041129
- K02E10.5: (RNAi) WBPaper00046421
- F46A9.2: (RNAi) WBPaper00046421
- sdha-1: (RNAi) WBPaper00028383; (RNAi) WBPaper00049830
- act-3: (RNAi) WBPaper00040984
- eif-2Bepsilon: (RNAi) WBPaper00028383
- wrt-7: (RNAi) WBPaper00046421
- ears-1: (RNAi) WBPaper00041034
- let-765 (Protein strawberry notch homolog): (RNAi) WBPaper00028383; (RNAi) WBPaper00036765; (RNAi) WBPaper00041034
- usp-50: (RNAi) WBPaper00028383
- gld-1 (Female germline-specific tumor suppressor gld-1): (RNAi) WBPaper00035201; (RNAi) WBPaper00032220; (RNAi) WBPaper00049105
- ntl-2.2: (RNAi) WBPaper00065308
- mlt-7: (RNAi) WBPaper00053771; (RNAi) WBPaper00049531
- iars-2: (RNAi) WBPaper00024269
- M60.4: (RNAi) WBPaper00046421
- cdh-12 (Cadherin domain-containing protein): (allele) WBPaper00031480
- lars-1: (RNAi) WBPaper00028383; (RNAi) WBPaper00041034
- exos-7: (RNAi) WBPaper00040559
- sid-2: (RNAi) WBPaper00046421
- rpn-8 (26S proteasome non-ATPase regulatory subunit 7): (allele) WBPaper00056554; (RNAi) WBPaper00032980; (RNAi) WBPaper00036083; 1 more
- ZK546.19: (RNAi) WBPaper00065308
- rpoa-12: (RNAi) WBPaper00040559
- oac-10 (Acyltransferase): (RNAi) WBPaper00046421
- T19B4.5: (RNAi) WBPaper00026593
- adsl-1: (RNAi) WBPaper00040559
- tbb-1: (RNAi) WBPaper00040984
- cept-1: (RNAi) WBPaper00040386
- C29E4.10: (RNAi) WBPaper00063999
- zipt-11: (RNAi) WBPaper00026593
- C30F12.2: (allele) WBPaper00055419; (RNAi) WBPaper00055419
- xpo-2: (RNAi) WBPaper00026593
- tbx-9: (allele) WBPaper00040526
- W06E11.1: (RNAi) WBPaper00026593
- cif-1: (RNAi) WBPaper00036765
- ccpp-1: (allele) WBPaper00067063
- srz-23: (RNAi) WBPaper00028383
- spcs-1: (RNAi) WBPaper00040559
- hmgr-1: (RNAi) WBPaper00035302

Phenotype: transgene expression increased
Any increase in the intensity of expression of a gene product produced by exogenous DNA that has been introduced into the organism compared to its expression in control animals.
Identifier: WBPhenotype:0001236
Parent terms: is a level of transgene expression variant
